# PMC2877394__F1

Organism: Homo sapiens
Source: Harmonizome dataset PFOCR Pathway Figure Associations 2023
Set type: pathway

ER and SR interactions within mammalian cells (Pathway Figure Optical Character Recognition, )

Genes (8):
ATF6 BCL2 HP MTOR STIM1 ULK1 UVRAG XBP1

Study: PMC2877394
Link: https://pfocr.wikipathways.org/figures/PMC2877394__F1.html
